Organism: Sus scrofa
Source: Gene Ontology annotations
Aspect: biological process
Evidence codes: IEA electronic annotation

Genes annotated directly: involved in, IEA (8):
ENPP7, WAPL, TSPYL2, ATR, GTPBP4, GMNN, TERF1, LOC102159861

Further genes annotated to more specific terms (5):
- CDT1
- FBXO5 (F-box protein 5)
- LIG3 (DNA ligase 3)
- TIMELESS (timeless circadian regulator)
- TIPIN (TIMELESS interacting protein)

GO term: negative regulation of DNA replication
Any process that stops, prevents, or reduces the frequency, rate or extent of DNA replication.
Identifier: GO:0008156
Synonyms: down regulation of DNA replication; down-regulation of DNA replication; downregulation of DNA replication
Parent terms: is a regulation of DNA replication; is a negative regulation of DNA metabolic process
Regulates: negatively regulates DNA replication
Child terms with annotated genes: negative regulation of DNA-templated DNA replication (6)
